Organism: Xenopus laevis
Source: Gene Ontology annotations
Aspect: molecular function
Evidence codes: IDA direct assay; IMP mutant phenotype; ISS sequence or structural similarity

Genes annotated directly (8):
- dand5.S (DAN domain family member 5, BMP antagonist S homeolog): enables, IMP PMID:17239842
- dhh.L (desert hedgehog L homeolog): enables, ISS
- dhh.S (desert hedgehog S homeolog): enables, ISS
- gdf3.S (growth differentiation factor 3 S homeolog): enables, IMP PMID:12361977
- grem1.L (gremlin 1, DAN family BMP antagonist L homeolog): enables, IDA PMID:9660951
- nodal1.L (nodal homolog 1 L homeolog): enables, IMP PMID:17239842
- nodal2.L (nodal homolog 2 L homeolog): enables, IMP PMID:15530392; IMP PMID:8939607
- wnt6.S (Wnt family member 6 S homeolog): enables, IMP PMID:18804460

GO term: morphogen activity
Acts as a trigger for a pattern specification process when present at a specific concentration within a gradient.
Identifier: GO:0016015
Parent terms: is a receptor ligand activity
